cell adhesion (GO) (M117)
Homo sapiens, Blood transcription modules (Li and others, 2014)

Genes (21):
- ADAM9 (ADAM metallopeptidase domain 9)
- BCL2 (BCL2 apoptosis regulator)
- CD300A (CD300a molecule)
- CD40LG (CD40 ligand)
- CD6 (CD6 molecule)
- CD96 (CD96 molecule)
- CORO1A (coronin 1A)
- CXCR3 (C-X-C motif chemokine receptor 3)
- CYTIP (cytohesin 1 interacting protein)
- LEF1 (lymphoid enhancer binding factor 1)
- LY9 (lymphocyte antigen 9)
- NELL2 (neural EGFL like 2)
- NINJ1 (ninjurin 1)
- PLEK (pleckstrin)
- PPP2R1A (protein phosphatase 2 scaffold subunit Aalpha)
- PRKCQ (protein kinase C theta)
- PSTPIP1 (proline-serine-threonine phosphatase interacting protein 1)
- PTPRC (protein tyrosine phosphatase receptor type C)
- SELPLG (selectin P ligand)
- SPOCK2 (SPARC (osteonectin), cwcv and kazal like domains proteoglycan 2)
- ZAP70 (zeta chain of T cell receptor associated protein kinase 70)
